GO term: protein-DNA covalent cross-linking repair
Species: Macaca mulatta
Database: Gene Ontology annotations
Description: The removal of covalent cross-link between DNA and a protein.
Identifier: GO:0106300
Synonyms: resolution of protein-DNA covalent cross-linking
Parent terms: is a DNA repair
Aspect: biological process
Evidence codes: IBA biological aspect of ancestor; IEA electronic annotation

Genes annotated directly (4):
- BRIP1 (BRCA1 interacting helicase 1): involved in, IEA
- FAM111B (FAM111 trypsin like peptidase B): involved in, IBA
- GCNA (germ cell nuclear acidic peptidase): involved in, IEA
- VCP (valosin containing protein): involved in, IEA

Genes annotated directly: involved in, IBA; IEA (4):
FAM111A, HMCES, SPRTN, VCPIP1
